Transcription factor: FOXN1 (forkhead box N1)
Species: Homo sapiens
Database: ChEA3 tissue library, skin
Content: genes co-expressed with the factor in samples of this tissue

Co-expressed genes (300):
ZNF750 LYPD3 TRIM29 RAPGEFL1 LY6D PKP1 PLA2G4F GRHL3 DUOX1 PLEKHN1 PGLYRP3 JUP EVPL PLA2G4E SACK1C DUOXA1 THEM5 VIPR1 CDC42BPG PAK6 LTB4R PPP1R13L IFFO2 ALOX12B EPHB6
EFNA3 WNT4 ANO9 KLK11 KRT10 HR IMPA2 IL22RA1 ARHGEF4 NOD2 ESRP2 CDHR1 NIPAL4 ZBTB7B BNIPL TMEM184A FGFR3 ALOXE3 KIFC2 PPP2R2C CA12 CASZ1 TMEM79 ANKRD35 EPHX3
HS3ST6 ZNF385A RXRA PLA2G4B SEPTIN5 CAMSAP3 PPFIA3 POU2F3 SACK1G CARMIL3 CCDC120 SEMA4A PLEKHG5 ALDH3B2 RP11-599B13.9 BICDL1 RAB40C SH3RF2 ATG9B KRT1 ZBTB7C WFDC5 SLC22A23 CYP4F12 MAP3K6
CEBPA RAB25 C6orf132 ULK3 CELSR2 SH3GLB2 LAD1 CASP14 ATG16L2 BICDL2 ACAP3 NGEF GSDMC CDSN MAPK13 KCTD15 RHOV BSPRY B4GALNT3 DMKN ANO8 KLC3 MINK1 DLX3 LTB4R2
CYP4F22 PKP3 SYTL1 LY6G6C PPP1R13B KRT78 TINCR IL17RE MFSD2A USH1G ESPN PPL DEGS2 DEGS1 RARG TGM5 CXCL14 ACVR1B EPHB3 GGT6 ARHGAP40 NECTIN1 SLC6A9 ETS2 ASPG
RALGDS YBX3 ABLIM2 ALDH2 PTK6 ARHGEF37 NBEAL2 GATA3 ACER1 CLDN1 CERS3 PLD2 JMJD7-PLA2G4B NOTCH3 RDH12 NR1D1 KREMEN1 ARHGAP27 CWH43 CALCOCO1 PSORS1C2 ATP6V1C2 RBBP8NL ALS2CL TACC2
HIP1R WNT3A KPLCE SBSN LORICRIN SACK1F PIM1 CALML5 CIDEB EPN2 IL36R LCE2B CRYBG2 CES4A INAVA MYCL SULT2B1 MNMIP1 IPPK MARK2 CRY2 IRX4 KRT2 ARHGAP32 TP53AIP1
ALDH3A2 TNFRSF18 ARG1 C1orf21 PER1 SPTBN2 SLURP1 KRT80 BAIAP2 GOLGA7B KLK1 NHSL3 GRHL1 N4BP1 TTC22 TENT5B KLF4 EPS8L2 COXFA4L2 SACK1H AP1G2 FABP5 KCTD1 LSP1 OSBPL2
ALDH3A1 DLX5 FAM193B TRPV6 KCNK7 EFS CHP2 TPPP3 RP11-81M19.3 TMPRSS13 VAV3 BICD2 MYH14 HSPB1 TLE3 IL36RN GPR15LG SYNGR2 TEF LDB1 PLBD1 DCST2 TOLLIP MAB21L4 LCE1C
LLGL2 LYNX1 CCDC3 TNFRSF25 D2HGDH TOM1L2 KRT14 SPSB3 SERPINA12 GRB7 TGM3 PLCH2 TNK2 PNPLA1 HSD11B2 PTPN3 PHYHIP PNPLA7 LMNTD2 AC007325.2 SOX7 ANXA8L1 BTG2 ABCA12 EPS8L1
ULK1 AZGP1P1 PGLYRP4 TRIM7 PARD6G MYO18A RASAL1 GAREM1 NECTIN4 ADGRF4 TGM1 TUBA4A NOTCH1 TSNARE1 KPRP LCE2A IGSF9 IL34 ALOX12 ASPRV1 DOCK6 PIK3C2B CLCA2 MAPKBP1 BDH1
SLC5A1 SGPP2 REEP4 GJB6 THBD BRD1 AC138647.1 CENPT PITPNA CALML3 CEP170B TRPV3 JAG2 SRSF5 RAB7B NDRG2 RORC CYP26B1 TBC1D3L TMEM154 LIMK2 UNC93A DSP SFN GULOP
